Relations of Homo sapiens NRAP in curated interaction databases, through Pathway Commons

NRAP interacts with ACTA1 (BioGRID) [PMID 10320340]; ACTB (HPRD) [PMID 9295142]; ACTN2 (IntAct) [PMID 15205937]; ACTN3 (HPRD) [PMID 12692149]; CSRP3 (IntAct) [PMID 15205937]; KLHL40 (BioGRID) [PMID 30986853]; KLHL41 (IntAct/BioGRID/HPRD) [PMID 12692149, 23414517, 30986853]; MAGT1 (IntAct/BioGRID) [PMID 30021884]; PRKAA2 (BioGRID) [PMID 19616115]; TLN1 (HPRD) [PMID 10320340]; TRIM63 (BioGRID) [PMID 15967462]; VCL (BioGRID/HPRD) [PMID 10320340].